Organism: Homo sapiens
Source: miEAA, NPInter precursor

microRNAs (4):
hsa-mir-107, hsa-mir-206, hsa-mir-6807, hsa-mir-98

microRNA set: LINC00338
